# chronic venous insufficiency

Organism: Homo sapiens
Source: Rat Genome Database disease ontology annotations
Evidence codes: IEP expression pattern

A venous insufficiency that is characterized by lower extremity swelling, hyperpigmentation, pruritus and venous ulceration caused by blood pooling in the veins.

Genes annotated directly (2):
- CAT (catalase): IEP PMID:23182154
- PECAM1 (platelet and endothelial cell adhesion molecule 1): IEP PMID:22737245

Identifier: DOID:0050853
Synonyms: Chronic Venous Disease; Chronic Venous Insufficiencies
Parent terms: is a venous insufficiency
